Organism: Homo sapiens
Source: miEAA, NPInter mature

microRNAs (1):
hsa-miR-221-3p

microRNA set: ZNF35
